asphyxiating thoracic dystrophy 3
Rattus norvegicus, Alliance of Genome Resources disease annotations

An asphyxiating thoracic dystrophy that has material basis in homozygous or compound heterozygous mutation in the DYNC2H1 gene on chromosome 11q22.

Identifier: DOID:0110087
Synonyms: ATD3; polydactyly with neonatal chondrodystrophy, type 1; polydactyly with neonatal chondrodystrophy, type 3; polydactyly with neonatal chondrodystrophy, type I; polydactyly with neonatal chondrodystrophy, type III; Saldino-Noonan syndrome
Parent terms: is a asphyxiating thoracic dystrophy; is a autosomal recessive disease
Evidence codes: IEA electronic annotation

Associated genes (2):
- Dync2h1 (dynein cytoplasmic 2 heavy chain 1): implicated via orthology, IEA based on DYNC2H1 (Hsa), Dync2h1 (Mmu)
- Ift80 (intraflagellar transport 80): implicated via orthology, IEA based on Ift80 (Mmu)
